# FZR1

Organism: Homo sapiens
Source: Enrichr library BioPlex 2017
Set type: proteins that physically interact with the named protein or belong to its complex
Resource: http://bioplex.hms.harvard.edu/

Genes (30):
- CDK1 (cyclin dependent kinase 1)
- RRM2 (ribonucleotide reductase regulatory subunit M2)
- ANAPC2 (anaphase promoting complex subunit 2)
- FLJ22184
- CDC23 (cell division cycle 23)
- HSPA2 (heat shock protein family A (Hsp70) member 2)
- SKP2 (S-phase kinase associated protein 2)
- ANAPC4 (anaphase promoting complex subunit 4)
- SRP68 (signal recognition particle 68)
- HDIP1 (HDAC and MIER1 interacting protein 1)
- ANAPC1 (anaphase promoting complex subunit 1)
- CCNB1 (cyclin B1)
- CCNA2 (cyclin A2)
- CUEDC2 (CUE domain containing 2)
- FBXO5 (F-box protein 5)
- CDC26 (cell division cycle 26)
- ANAPC5 (anaphase promoting complex subunit 5)
- HCCS (holocytochrome c synthase)
- RRM2B (ribonucleotide reductase regulatory TP53 inducible subunit M2B)
- CDC16 (cell division cycle 16)
- CDC27 (cell division cycle 27)
- CCN2 (cellular communication network factor 2)
- CDK2 (cyclin dependent kinase 2)
- LRRC46 (leucine rich repeat containing 46)
- USP37 (ubiquitin specific peptidase 37)
- GLB1 (galactosidase beta 1)
- CKS2 (CDC28 protein kinase regulatory subunit 2)
- TK1 (thymidine kinase 1)
- ANAPC13 (anaphase promoting complex subunit 13)
- CDCA3 (cell division cycle associated 3)
